# Meis1 (Meis homeobox 1) (part 7 of 7)

Organism: Mus musculus
Source: UniBind robust binding sites
Method: ChIP-seq peaks with a well-placed motif match, within 1000 bases of a transcription start site; from most of the collection's experiments

Genes with a site, most supported first, continued:
ENSMUSG00000104719, Cux2, ENSMUSG00000105795, Gm42829, Gm15846, Ift81, P2rx7, Gm10064, Kdm2b, Setd1b, Bcl7a, ENSMUSG00000087336, Il31, Lrrc43, B3gnt4, ENSMUSG00000089389, Mir7647, Gm24840, Hcar1, Vps37b, ENSMUSG00000106261, Pitpnm2os2, Cdk2ap1, Rilpl1, Gm43034,
Tctn2, ENSMUSG00000088650, Gm42838, Ncor2, Gm32585, Dhx37, Bri3bp, 1700081B01Rik, Gm42980, Gm42871, Rimbp2, Ran, Adgrd1, Zfp11, Septin14, Nipsnap2, ENSMUSG00000086916, Chchd2l2, Nupr2, Tmem248, Gm6598, A330070K13Rik, Gm42897, Galnt17, Gm42589,
Gm43483, Gm42992, Gm43186, Gm28616, Gm36667, Castor2, Gm15627, ENSMUSG00000084729, Ncf1, Mir3965, ENSMUSG00000106691, Mir7228, Rfc2, Eln, ENSMUSG00000107318, Mettl27, 9030607J07Rik, Cldn3, Gm43372, Vps37d, Mlxipl, ENSMUSG00000106913, Trim50, Pom121, Ccl24,
Gm16061, ENSMUSG00000085026, ENSMUSG00000095502, Dtx2, Upk3bl, Prkrip1, Gm5050, Sh2b2, 4933404O12Rik, Fis1, ENSMUSG00000106190, Muc3a, Ache, Gm42456, ENSMUSG00000106058, Trip6, Slc12a9, ENSMUSG00000106476, Zan, Gigyf1, Mir6418, Tfr2, Irs3, Spacdr, Ppp1r35,
Pilrb1, ENSMUSG00000106478, Pilrb2, Gm43495, Gjc3, Azgp1, Zfp113, Cops6, ENSMUSG00000084469, Nxpe5, Trappc14, 6330418K02Rik, Fam20c, Foxl3, ENSMUSG00000098690, Micall2, ENSMUSG00000087248, Mir7038, Gm43703, Ttyh3, ENSMUSG00000093344, ENSMUSG00000084934, ENSMUSG00000085540, ENSMUSG00000104978, Slc29a4,
ENSMUSG00000082308, Fbxl18, Actb, Fscn1, Zfp12, Grid2ip, Gm42504, Kdelr2, Gm20635, Gm42502, Rac1, ENSMUSG00000097287, Aimp2, ENSMUSG00000079109, Tecpr1, Gm43267, Bri3, Gm15708, Baiap2l1, Nptx2, Tmem130, Pdap1, Bud31, Ptcd1, Cpsf4,
Cyp3a25, ENSMUSG00000105542, Rnf6, Cdk8, Gm15739, Wasf3, 4930573C15Rik, Usp12, ENSMUSG00000104845, Rpl21, Rasl11a, Gtf3a, Mtif3, Gsx1, Pdx1, Cdx2, D5Ertd605e, Flt1, Mtus2, 4930505K14Rik, 8430423G03Rik, Gm15408, Hmgb1, Gm43332, Gm24105,
ENSMUSG00000105790, ENSMUSG00000107164, Wdr95, Gm15997, Hsph1, Rxfp2, Fry, Gm52977, N4bp2l1, Gm26013, Gm8675, Gm43129, Vps50, Tfpi2, Gngt1, 4930528H21Rik, Bet1, Sgce, Peg10, Pon1, Gm44424, Pon2, Dlx5, Sdhaf3, Gm26774,
Ica1, Coxfa4, Gm32222, Vwde, Cav2, Cav1, ENSMUSG00000085264, Met, Capza2, Gm13899, ENSMUSG00000098570, Tspan12, ENSMUSG00000106871, Cped1, Ptprz1, C130093G08Rik, Cadps2, Ndufa5, Asb15, Tmem229a, Pot1a, Gm42801, LOC118567373, Prrt4, Gm26021,
Opn1sw, Ccdc136, ENSMUSG00000092956, Kcp, ENSMUSG00000097137, Tnpo3, ENSMUSG00000107012, Tmem209, Ssmem1, Cpa2, ENSMUSG00000086854, Cpa5, ENSMUSG00000098260, Mir29b-1, Mir29a, Podxl, Plxna4, Gm42895, Gm13853, Akr1b8, Akr1b7, ENSMUSG00000060411, Cyren, Stra8, Nup205,
1700065J11Rik, Creb3l2, Zc3hav1l, Zc3hav1, Klrg2, Hipk2, 1700025N23Rik, Slc37a3, 8030453O22Rik, Mrps33, Tmem178b, Gm26833, Gm37003, Or9a7, Clec5a, Gm38276, Trbv2, Trbv3, 5830405F06Rik, Trbv4, ENSMUSG00000102622, Trbv10, Trbv17, Fam131b, Or10ac1,
Tcaf1, Or2f1, Gm44034, Or2f1b, Or13m2, Or2q1, ENSMUSG00000087766, Or2a56, Or2a57, Gm15550, Gm25283, Rny3, Zfp786, Zfp282, Zfp212, Zfp956, Zfp746, Krabd3, Gm16630, Zfp862-ps, Rarres2, Gm5111, Gm45021, Repin1, Gm44965,
Gimap9, ENSMUSG00000107727, Fam221a, Gm18007, Pals2, ENSMUSG00000118645, Gm32479, Hnrnpa2b1, ENSMUSG00000108145, Rps8-ps3, Hoxa6, Hoxa11, ENSMUSG00000086427, ENSMUSG00000098717, Gm44028, Gm24355, ENSMUSG00000081872, ENSMUSG00000096147, Tril, ENSMUSG00000094527, ENSMUSG00000086946, 9130019P16Rik, Wipf3, Gm24230, Mindy4,
Itprid1, Nt5c3, Vmn1r4, Herc6, Gm43899, Fam13a, Tigd2, Snca, Ccser1, ENSMUSG00000097924, Atoh1, Ndnf, ENSMUSG00000082115, Gm31520, Mad2l1, Gng12, ENSMUSG00000053442, A430010J10Rik, Serbp1, Il12rb2, Igkv10-96, Igkv10-95, Igkv10-94, Igkv12-89, ENSMUSG00000092746,
ENSMUSG00000104690, ENSMUSG00000096560, Igkc, Rpia, Gm23346, Foxi3, Rpl34-ps1, Krcc1, Mir8112, Reep1, Mrpl35, Polr1a, Ptcd3, Usp39, Gm45051, Tmem150a, Rnf181, Vamp5, Vamp8, Retsat, Elmod3, Tcf7l1, ENSMUSG00000107546, Dnah6, Gm44235,
Mir7232, Mir468, Tacr1, Gm45145, Gm43981, Gm43985, Loxl3, Dok1, Lbx2, Mogs, Wbp1, Gm44287, 1700003E16Rik, Wdr54, Mthfd2, Gm43890, B230319C09Rik, Vax2, Vax2os, ENSMUSG00000098848, Atp6v1b1, Ankrd53, 1700124L16Rik, Tex261, ENSMUSG00000108525,
Gm15475, Cyp26b1, Exoc6b, Gm43954, Spr, ENSMUSG00000072950, Sfxn5, Rab11fip5, Noto, Smyd5, Gm7542, Gm44386, Pcbp1, Gm44292, Snrnp27, Gfpt1, Prokr1, ENSMUSG00000108118, ENSMUSG00000108120, Copg1, Hmces, Gm26636, H1f10, Gm5577, ENSMUSG00000106591,
Rpn1, ENSMUSG00000097730, Podxl2, Gm44204, Gm44207, BC048671, Chst13, Gm44117, ENSMUSG00000089781, Slc41a3, Gm44123, Iqsec1, Xpc, Lsm3, Gm45828, 4930590J08Rik, A730049H05Rik, ENSMUSG00000097462, Gm43923, Gm7812, ENSMUSG00000045095, Lrig1, ENSMUSG00000088595, Gm5881, Tafa1,
Gm26011, Tafa4, Eogt, Gm44065, ENSMUSG00000094510, ENSMUSG00000105902, ENSMUSG00000088699, Gpr27, Gm33201, Rybp, Gm23234, Gm44116, Gxylt2, Ppp4r2, Gm43953, Gm43946, Pdzrn3, Gm44436, Gm23339, Crbn, Lrrn1, Gm44101, Gm16433, Bhlhe40, Gm44125,
Grm7, Gm20387, ENSMUSG00000100219, Cpne9, Camk1, Jagn1, Il17rc, Gm44199, Vhl, Irak2, Gm43963, Ghrl, Gm44033, Gm15082, Atg7, Syn2, ENSMUSG00000097486, Gm17482, Mkrn2, Cand2, ENSMUSG00000092625, Alox5, Or13a1, Gm18485, Gm43929,
ENSMUSG00000108038, ENSMUSG00000093105, ENSMUSG00000082791, Rasgef1a, Ret, Dcp1b, Wnt5b, Ccdc77, Il17ra, Atp6v1e1, Bcl2l13, ENSMUSG00000108096, Pex26, Tuba8, Usp18, Gm44148, Slc6a13, Slc6a12, Phc1, Rimklb, Gdf3, Nanog, Slc2a3, Clec4n, Clec4d,
Gm44006, Clstn3, C1rl, Phb2, Emg1, Gm20531, P3h3, ENSMUSG00000055818, Ptms, ENSMUSG00000065765, Pianp, Ing4, Gm44597, Lpar5, Iffo1, Tapbpl, Ltbr, ENSMUSG00000101191, Ntf3, Kcna5, ENSMUSG00000102771, Gm45869, Kcna6, Fgf6, Fgf23,
ENSMUSG00000106843, Prmt8, 4921513H07Rik, Tspan11, Tspan9, ENSMUSG00000056771, Rhno1, Gm44371, Foxm1, Fkbp4, Gm10069, ENSMUSG00000030363, Clec2h, Clec2i, Gm15987, ENSMUSG00000098359, Clec2f, Klrb1f, Gm43992, ENSMUSG00000079295, Clec2d, Klre1, Klra5, Ybx3, ENSMUSG00000094750,
Etv6, Gm43982, Lrp6, Dusp16, Gm44238, Hebp1, Fam234b, Gsg1, Grin2b, Gm26653, Gm44106, Lmo3, ENSMUSG00000107572, Plekha5, Gm44013, Cmas, Gm7457, ENSMUSG00000107839, Gm31108, Gm15687, Bcat1, Etfrf1, Dnai7, ENSMUSG00000087277, ENSMUSG00000083962,
Sspn, Gm44086, Med21, Stk38l, Ppfibp1, Rep15, Klhl42, ENSMUSG00000086019, Ergic2, 4732416N19Rik, Gm17216, Gm15763, ENSMUSG00000108148, Sinhcaf, Gm21814, Nlrp12, Gm5340, Oscar, Pirb, Gm10693, Lair1, Ttyh1, 9430041J12Rik, Cdc42ep5, Gm44881,
ENSMUSG00000108761, Gm18973, Tmem86b, Hspbp1, Brsk1, Tmem150b, Cox6b2, Il11, Tmem238, Rpl28, Nat14, Ssc5d, Zfp784, Zfp580, Epn1, Zfp787, Gm45841, Gm36371, Zfp444, Gm20715, ENSMUSG00000084654, Zim1, Peg3, Usp29, ENSMUSG00000098657,
ENSMUSG00000098900, ENSMUSG00000110105, Gm3774, Zfp606, Trim28, Lig1, Zswim9, Obox5, Meis3, C5ar2, C5ar1, Gm45508, ENSMUSG00000108610, Ceacam-ps1, Ap2s1, Pnma8a, Pnma8c, Ccdc8, Psg16, Gm9521, Psg22, Gm44564, Ccdc61, Nova2, Sympk,
Foxa3, Dmwd, Six5, Qpctl, Snrpd2, Eml2, Mir330, Gpr4, Vasp, Polr1g, Ercc2, Gm23099, Gm45167, Apoc1, Nectin2, Gm45114, Gm44943, Zfp112, Zfp111, Zfp61, Zfp94, Gm15465, Kcnn4, Zfp428, Ceacam10,
Tmsb10b, Erfl, Atp1a3, Grik5, Pou2f2, Dedd2, ENSMUSG00000108523, Prr19, Megf8, Cnfn, Cxcl17, Ceacam1, Ceacam2, ENSMUSG00000108579, Dmac2, Bckdha, Exosc5, Tmem91, Axl, ENSMUSG00000108415, Cyp2b10, Mir1191, Gm44641, Gm44924, Prx,
ENSMUSG00000087371, Zfp60, Zfp59, Zfp607a, Zfp974, Zfp780b, Zfp850, Fbl, ENSMUSG00000109015, Eid2, Selenov, Dll3, Fbxo17, Rinl, Ech1, Gm44699, Map4k1, Eif3k, Spred3, Ppp1r14a, Gm44954, Zfp790, Zfp74, ENSMUSG00000063623, Zfp146,
Gm5113, Capns1, Clip3, Alkbh6, Tyrobp, Nfkbid, Nphs1, Zbtb32, Tmem147, Tmem147os, Sbsn, Ffar2, Cd22, Gm44662, ENSMUSG00000097750, Lsr, Fam187b, Fxyd1, ENSMUSG00000099536, Wtip, Kctd15, Pepd, ENSMUSG00000093153, Cep89, Faap24,
Rgs9bp, Ankrd27, Pdcd5, Dpy19l3, Tshz3, Gm37827, Gm44806, Gm44882, Gm22203, ENSMUSG00000087914, AI987944, Gm17102, AW146154, Gm20449, Gm6871, 2610021A01Rik, Gm9266, Siglecf, ENSMUSG00000070606, Nkg7, Cldnd2, Iglon5, Gm44818, Zfp819, Ceacam18,
Siglece, Klk9, Klk1b7-ps, Klk1b1, Klk1b10-ps, Klk1b11, Gm45135, Klk1b12-ps, Klk1b14-ps, Gm44757, Lrrc4b, Josd2, Napsa, Kcnc3, ENSMUSG00000109491, Myh14, Pnkp, Fuz, ENSMUSG00000109111, Rras, Nosip, Prrg2, Fcgrt, Snord35b, Snord32a,
ENSMUSG00000065628, Snord35a, Snord34, Mir5121, Gm45713, Pih1d1, Aldh16a1, Slc17a7, Kash5, Dkkl1, Tead2, Cd37, Slc6a16, Rpl14-ps1, Hrc, ENSMUSG00000084519, Kcna7, ENSMUSG00000076036, Bcat2, ENSMUSG00000109632, Ntn5, Ca11, Sack1e, ENSMUSG00000109602, Cyth2,
Gm45444, Tmem143, Syngr4, Gm45674, ENSMUSG00000110060, Otog, Tph1, Saal1, Saa3, Gm45628, Tsg101, Tmem86a, Ptpn5, ENSMUSG00000077110, E2f8, Gm18559, ENSMUSG00000109203, Htatip2, Slc17a6, Gm45235, ENSMUSG00000099089, Luzp2, Gm44616, Gm15888, Atp10a,
Ube3a, ENSMUSG00000094218, ENSMUSG00000096302, Gm26097, Gm38393, Snrpn, Snurf, ENSMUSG00000096893, ENSMUSG00000095292, Mir344, ENSMUSG00000094304, Gm27252, E030018B13Rik, Gm44719, Mir6416, Gm45082, Nsmce3, BC046251, Tm2d3, 1810008I18Rik, Chsy1, ENSMUSG00000087834, Mir7057, Cers3, Adamts17,
Lysmd4, 1700112J16Rik, Ttc23, Gm45102, 4833412C05Rik, Pgpep1l, Gm16158, Gm38584, 4930402F11Rik, Gm29327, Gm29683, Gm44946, Gm44948, 6030442E23Rik, ENSMUSG00000108427, Mctp2, Gm28744, 4930429H19Rik, Gm44645, Gm44734, St8sia2, Gm7580, Gm26729, Gm23239, ENSMUSG00000052629,
ENSMUSG00000059146, Aen, Gm44815, Acan, Gm26633, Abhd2, Gm45168, Gm45169, Ticrr, Kif7, Mesp2, Gm44974, Gm44951, Gm21057, Idh2, Gm45206, Cib1, Gdpgp1, Ttll13, Prc1, Rccd1, Gm44851, Gm15880, Zscan2, Sec11a,
Zfp592, Gm44899, Gm44967, Ramac, 3110040N11Rik, Gm45845, Gm45016, Tm6sf1, Gm45014, Gm45867, Bnc1, ENSMUSG00000052779, Gm32850, Gm45056, Gm44916, ENSMUSG00000030636, A530021J07Rik, ENSMUSG00000108861, Stard5, Gm16638, Il16, Gm39043, Tlnrd1, Abhd17c, Arnt2,
Ctxnd1, Gm45174, Fah, Or14a259, Or14a257, Gm6230, Nox4, Grm5, Fzd4, AI314278, Prss23, Gm45064, Hikeshi, Gm45222, Crebzf, ENSMUSG00000099001, ENSMUSG00000108826, Ankrd42, Gm37008, Rab30, ENSMUSG00000074024, Gm15413, Gm44633, Gab2, Usp35,
Kctd21, Ints4, Aqp11, Capn5, Tsku, Gm44507, Emsy, Mogat2, Gm18943, Serpinh1, Snord15b, Snord15a, ENSMUSG00000109002, Gm18959, Pold3, Lipt2, P4ha3, Coa4, Plekhb1, Mir3102, P2ry6, Gm45070, ENSMUSG00000109171, ENSMUSG00000110239, Inppl1,
Gm45319, Folr1, ENSMUSG00000093388, Lrrc51, Gm8556, ENSMUSG00000109906, Gm45687, Or52e2, Or52s1, Trim34a, Trim12a, Gm15133, Trim12c, ENSMUSG00000052749, Trim30c, Trim30a, Trim30d, Or52n20, Or52w1, Cavin3, Gm45667, Apbb1, Arfip2, ENSMUSG00000089847, Gm45799,
ENSMUSG00000081911, Ilk, Dchs1, Mrpl17, Gvin5, Or2d3b, Nlrp10, Lmo1, Rpl27a, Snora3, Akip1, Nrip3, Gm23100, Ipo7, 1600010M07Rik, Swap70, ENSMUSG00000060777, Sbf2, B430319F04Rik, Irag1, Ctr9, Usp47, Parva, Tead1, ENSMUSG00000085945,
ENSMUSG00000106046, ENSMUSG00000110207, 4930543E12Rik, Bmal1, Far1os, Rras2, Pde3b, 4933406I18Rik, ENSMUSG00000030664, Plekha7, Pik3c2a, ENSMUSG00000108461, Nucb2, Gm32766, Itpripl2, Tmc7, Gpr139, Gm37518, Acsm1, Gm39079, Acsm3, Rexo5, Eri2, Crym, Uqcrc2,
Gm45112, Polr3e, Gm45137, Gm44901, Igsf6, Hs3st2, ENSMUSG00000053081, Usp31, Scnn1g, Gm44740, Gm44663, Rbbp6, ENSMUSG00000108452, Arhgap17, Aqp8, Zkscan2, Gm23168, Kdm8, Gm4973, Gm44874, Nfatc2ip, Tufm, Il27, Tlcd3b, Doc2a,
Ino80e, Hirip3, Taok2, Gm21984, Cdiptos, Kif22, ENSMUSG00000000486, Zfp553, Zfp771, Itgal, Zfp768, Gm45110, Srcap, 1700008J07Rik, Phkg2, Gm28198, Setd1a, Stx1b, Zfp646, Bckdk, Prss36, Itgam, ENSMUSG00000108596, Itgax, Armc5,
Tgfb1i1, ENSMUSG00000084964, ENSMUSG00000108626, ENSMUSG00000108614, Gm43580, ENSMUSG00000108713, Wdr11, ENSMUSG00000108580, ENSMUSG00000108481, Fgfr2, Gm45719, Ate1, Gm44647, Nsmce4a, Dmbt1, 2310057M21Rik, Hmx2, Gm44891, ENSMUSG00000108858, Gm16764, Eef1akmt2, Abraxas2, Ctbp2, Uros, Bccip,
Fank1, ENSMUSG00000050066, Dock1, ENSMUSG00000073803, Ebf3, Gm45514, Ppp2r2d, Mapk1ip1, Bnip3, Gm45613, Dpysl4, Rpl21-ps13, Adam8, Caly, Echs1, Paox, Or6f2, Or12j3, Zfp941, Ifitm6, Gm22019, Lmntd2, Rassf7, Mir210, Phrf1,
Irf7, Drd4, Cracr2b, Krtap5-25, ENSMUSG00000109936, Ctsd, Gm26143, Tnni2, Igf2, Igf2os, Ascl2, Tspan32, Kcnq1ot1, Cdkn1c, Phlda2, Osbpl5, Gm44999, Ppfia1, Ano1, Ccnd1, Camsap3, Stxbp2, Gm44776, Mcemp1, Fcor,
Gm39121, Fcer2a, Prr36, Gm44910, Arglu1, Mir7654, ENSMUSG00000109551, Gm44761, ENSMUSG00000095279, Tnfsf13b, Myo16, Gm44786, ENSMUSG00000109432, Gm44784, 3930402G23Rik, Gm44956, 9530052E02Rik, ENSMUSG00000108847, Gm44714, ENSMUSG00000096957, Gm45420, ENSMUSG00000089234, ENSMUSG00000092656, Gm33326, 4931415C17Rik,
Atp11a, Mir9768, F10, Adprhl1, 1700029H14Rik, Cdc16, Tdrp, Dlgap2, Cln8, Kbtbd11, Gm37844, Gm45271, Angpt2, Xkr5, Defb14, Gm6483, Gm10060, Gm20786, 2610005L07Rik, ENSMUSG00000110574, Defa21, Defa39, ENSMUSG00000095507, Defb1, Thsd1,
Slc25a15, 1810012K16Rik, ENSMUSG00000097042, Plat, Nkx6-3, Gins4, Sfrp1, Zmat4, Tcim, Adam18, Adam32, Plekha2, ENSMUSG00000110148, Gm10689, Gm45238, Fgfr1, Letm2, ENSMUSG00000043794, Star, Kcnu1, Thap1, ENSMUSG00000087981, Gm45580, ENSMUSG00000109961, ENSMUSG00000110222,
Gm45647, Gm45267, Rab11fip1, Adrb3, ENSMUSG00000109674, Eif4ebp1, Chrna6, ENSMUSG00000097776, Mak16, Gm19096, Gm45303, LOC139432820, Gm26978, Rbpms, ENSMUSG00000110178, Gm45301, Mfhas1, Gm16793, Lrp13, Gm45566, ENSMUSG00000110116, ENSMUSG00000110321, Lonrf1, Trmt9b, AI429214,
ENSMUSG00000081316, Asah1, ENSMUSG00000092685, Fat1, ENSMUSG00000110409, AY512931, Mtnr1a, Cyp4v3, Sorbs2, Pdlim3, Ccdc110, ENSMUSG00000088629, Cfap97, Slc25a4, Gm45255, Gm16675, Cdkn2aip, E030037K01Rik, Wwc2, Gm45772, Gm45830, Gm45829, Gm2516, Gm45259, ENSMUSG00000110246,
Neil3, Hpgd, Gm45540, Hmgb2, Gm45635, BC030500, Galntl6, Aadat, Cbr4, Gm45517, Tll1, ENSMUSG00000109879, Klhl2, Gm15356, Tma16, Gm32568, Npy5r, Gm39185, Slc18a1, ENSMUSG00000110657, Zfp781a, Gmip, Lpar2, Cilp2, Tssk6,
Tm6sf2, Hapln4, Mir7066, Gm25906, Borcs8, Rfxank, Homer3, ENSMUSG00000109523, Comp, Klhl26, ENSMUSG00000110052, Rex1bd, Fkbp8, Kxd1, Ssbp4, Pde4c, Rab3a, Mir7240, Arrdc2, Kcnn1, Slc5a5, Rpl18a, Aprt-ps, Ocel1, Abhd8,
Tmem221, Pgls, Jak3, ENSMUSG00000110685, Zfp882, Cyp4f18, Or2z8, Or2z9, Hsh2d, ENSMUSG00000110532, Med26, Smim7, Tmem38a, Sin3b, Large1, Hmgxb4, Gm45820, Mcm5, ENSMUSG00000099012, ENSMUSG00000074235, Tmem184c, ENSMUSG00000110057, Gm8077, Hhip, Gm45431,
Smarca5, ENSMUSG00000109587, Il15, ENSMUSG00000109893, Rnf150, Clgn, Gm18001, Dnajb1, Ptger1, Mir1668, Gm45778, Il27ra, Rfx1, C330011M18Rik, Gm37352, Mir27a, Mir24-2, Mir23a, Gm26532, Mir3074-2, Cacna1a, Nacc1, Dand5, Gadd45gip1, Calr,
ENSMUSG00000087685, Farsa, ENSMUSG00000092826, Mast1, Prdx2, Thsd8, ENSMUSG00000118643, Man2b1, Zfp791, ENSMUSG00000084895, Mylk3, Gpt2, Neto2, Mir8109, ENSMUSG00000090043, ENSMUSG00000098534, Gm18602, Cbln1, Gm2694, Zfp423, Cnep1r1, Nkd1, Snx20, Gm45504, Gm6658,
Gm45666, Rpgrip1l, Fto, Gm45289, Gm45290, ENSMUSG00000110304, Irx3, ENSMUSG00000046413, ENSMUSG00000099664, Gm28516, Gm45332, Gm45334, Ces1d, Gnao1, Amfr, Gm45774, Mt1, ENSMUSG00000110524, Slc12a3, Cpne2, Arl2bp, Gm7418, Dok4, Adgrg1, Katnb1,
Gm31224, Usb1, Zfp319, 4933406B17Rik, Cfap263, Gm31518, Gm45702, Ndrg4, ENSMUSG00000110489, ENSMUSG00000110661, Cdh8, A330008L17Rik, Gm45258, Cdh11, 1600027J07Rik, Bean1, Gm45711, Cmtm1, Terb1, Nae1, Ca7, Pdp2, ENSMUSG00000110479, ENSMUSG00000064494, Tradd,
Fbxl8, Hsf4, Nol3, E2f4, Fhod1, Ripor1, ENSMUSG00000080021, Enkd1, 4933405L10Rik, Gfod2, Tsnaxip1, Ranbp10, Nrn1l, Gm45752, Dpep2, Dpep2nb, Pla2g15, Slc7a6, Zfp90, Utp4, Chtf8, Derpc, Sntb2, Gm16208, Vps4a,
Pdf, Cog8, Nip7, Terf2, Psmd7, Zfhx3, Gm38042, Dhodh, Pkd1l3, Zfp821, ENSMUSG00000077549, Phlpp2, Zfp612, Mtss2, ENSMUSG00000090039, Cog4, Sf3b3, Gm26132, ENSMUSG00000092671, Exosc6, Clec18a, Pdpr, Mlkl, Tmem170, Adat1,
ENSMUSG00000089344, Gm45789, Adamts18, Nudt7, Clec3a, Wwox, ENSMUSG00000089723, Gm16118, Gm15655, Dynlrb2, Gcsh, ENSMUSG00000085688, Bco1, Cmip, Sdr42e1, ENSMUSG00000110494, Mphosph6, ENSMUSG00000074065, Cdh13, ENSMUSG00000110470, Osgin1, Mbtps1, Dnaaf1, Hsdl1, Atp2c2,
Cotl1, Klhl36, Gm15684, Zdhhc7, A130014A01Rik, Gm38379, Cibar2, Gm26537, ENSMUSG00000088416, Foxf1, ENSMUSG00000098560, Foxc2, ENSMUSG00000097783, Gm37497, Zfpm1, Il17c, ENSMUSG00000093124, Cbfa2t3, Gm10612, Gm45743, Gm45894, Mir7079, Chmp1a, Spata33, Cdk10,
Spata2l, ENSMUSG00000097637, Zfp276, Mc1r, Dbndd1, ENSMUSG00000096037, ENSMUSG00000095376, ENSMUSG00000095749, Rab4a, Urb2, Mir1967, ENSMUSG00000089745, Gm15775, Cog2, Arv1, Ttc13, Fsaf1, Gnpat, Egln1, Gm16237, Sipa1l2, Ntpcr, Map3k21, Slc35f3, Tarbp1,
Gm26759, Gm26397, Rbm34, ENSMUSG00000088710, Pard3, Mir21c, Gm32856, Gm10719, Cwf19l2, Kbtbd3, Aasdhppt, Gria4, Pdgfd, Gm48674, Dcun1d5, Dync2h1, Gm47741, Mmp7, AV064505, Tmem123, Cep126, Arhgap42, Jrkl, Maml2, Gm47557,
Endod1, Amotl1, Fut4, 1700012B09Rik, Mre11a, Ankrd49, Hephl1, Med17, Gm24339, ENSMUSG00000077506, ENSMUSG00000111823, 4930540M03Rik, Deup1, Chordc1, Zfp558, Zfp846, Pin1, Shfl, Gm24067, Gm23008, S1pr2, Mir1900, Gm47079, Keap1, Atg4d,
Gm39302, Mir199a-1, Carm1, Ldlr, ENSMUSG00000097155, Angptl8, Rgl3, Prkcsh, Odad3, Elof1, ENSMUSG00000111856, Acp5, 1810064F22Rik, Zfp599, Gm39307, Gm48646, Rp9, Bbs9, Gm16164, Bmper, Dpy19l1, Gm47772, Gm8031, Gm48272, Gm25346,
B3gat1, Vps26b, Ncapd3, Gm48796, Jam3, Igsf9b, Spata19, ENSMUSG00000085449, Ntm, Gm47716, Gm7244, Nfrkb, Gm31497, Barx2, ENSMUSG00000111166, Gm38346, Gm37082, Fli1, Gm47777, Gm47785, Kirrel3, ENSMUSG00000053889, Rpusd4, Sir2l1, Hyls1,
Pate2, Gm27219, Gm48717, Slc37a2, Gm48081, Gm47643, Robo3, Nrgn, Tbrg1, Or8b39, Or8b1, Or8b3b, Or10d1, AW551984, Or8g2, Zfp202, Scn3b, ENSMUSG00000087047, ENSMUSG00000110992, Gm16096, ENSMUSG00000064791, ENSMUSG00000095118, Bsx, Ubash3b, ENSMUSG00000111462,
Mir125b-1, Gm28119, Gm8707, Gm48814, ENSMUSG00000111167, 4930546K05Rik, Grik4, Arhgef12, Tlcd5, Trim29, Gm28215, Gm29909, ENSMUSG00000111283, Gm47345, Gm30373, Usp2, ENSMUSG00000111415, Cbl, Nlrx1, Abcg4, C2cd2l, H2ax, ENSMUSG00000105072, Gm48853, ENSMUSG00000060467,
Hyou1, ENSMUSG00000111088, ENSMUSG00000094437, Gm47205, Cxcr5, Gm47230, Tmem25, Gm48702, Ttc36, Atp5mg, ENSMUSG00000111082, Mpzl3, Gm48840, Jaml, Gm47596, Il10ra, Gm47964, Gm24646, Gm48529, A830035O19Rik, Apoa4, Zpr1, Bud13, ENSMUSG00000111669, Cadm1,
Gm47198, Gm47197, Nxpe1-ps, Zbtb16, Gm4894, Ankk1, Gm11149, Plet1os, Ppp2r1b, Mir34b, Mir34c, Pou2af1, Gm6980, Rdx, Exph5, 4930550C14Rik, Rab39a, Cib2, Crabp1, Chrna5, Chrnb4, Fbxo22, Tmem266, Gm5917, Scaper,
Gm7435, Gm47178, Lingo1, Rpp25, Scamp2, Ulk3, Clk3, Arid3b, Ubl7, Sema7a, ENSMUSG00000097604, Cyp11a1, Gm16130, Islr, Islr2, Pml, Nptn, Gm47271, Gm33053, Gm33180, Hexa, Parp6, Gramd2a, Thsd4, Lrrc49,
Uaca, Gm5122, ENSMUSG00000111147, 4933433G08Rik, Gm47240, Gm34424, Kif23, Paqr5, Anp32a, Itga11, ENSMUSG00000111297, Smad3, Gm36033, Lctl, Rpl4, Zwilch, Gm22571, Gm23344, ENSMUSG00000094411, Tipin, ENSMUSG00000093119, Gm47350, Igdcc4, Igdcc3, Cilp,
Clpx, Kbtbd13, Rasl12, Mtfmt, Oaz2, Gm22657, Snx1, Dapk2, Ca12, Rps27l, ENSMUSG00000089450, Gm47047, Gm47110, M5C1000I18Rik, C2cd4b, Rora, ENSMUSG00000086399, Gm24257, Myo1e, Ccnb2, Sltm, Adam10, Myzap, Cgnl1, Gm25045,
Gm27255, ENSMUSG00000097211, Tex9, Gm23057, Nedd4, ENSMUSG00000104273, Gm37955, Prtg, ENSMUSG00000096559, ENSMUSG00000098589, Pigb, Pigbos1, Gm22315, Gm16551, Gm20649, Onecut1, Gm48677, ENSMUSG00000109032, Tmod3, Tmod2, Lysmd2, Scg3, Hmgcll1, Gm26903, Gm38083,
Gm27156, ENSMUSG00000098888, 5730403I07Rik, Klhl31, Elovl5, Gm8058, Gsta4, Gsta1, ENSMUSG00000111423, ENSMUSG00000087052, Gm26377, Eef1a1, Gm47501, ENSMUSG00000110856, Senp6, Htr1b, D430036J16Rik, Phip, ENSMUSG00000102882, Lca5, Gm37307, Gm39384, Bckdhb, Gm36278, ENSMUSG00000056031,
Ube3d, Rwdd2a, Pgm3, Me1, A330041J22Rik, Snap91, Gm47620, Snx14, Gm26082, Gm23707, Bcl2a1a, Gm26423, Rasgrf1, Adamts7, ENSMUSG00000111666, Plscr4, Plod2, B430319G15Rik, 4933400C23Rik, ENSMUSG00000099359, Gm29395, Chst2, ENSMUSG00000100825, Pls1, Lrrc78,
ENSMUSG00000102097, ENSMUSG00000101209, Gm37637, E330023G01Rik, Pik3cb, Gm28087, Mras, Armc8, Dbr1, ENSMUSG00000111258, Slc35g2, Gm37962, Ppp2r3a, Gm29388, Cep63, Anapc13, Rab6b, Topbp1, Bfsp2, 4932413F04Rik, Tmem108, Mrpl3, Aste1, Nek11, Atp2c1,
Pik3r4, Gm29208, Ppm1m, Twf2, Dusp7, Gpr62, Rrp9, Gm37612, Mapkapk3, Gm17040, Gm17041, Tmem115, Hyal3, Gm38150, Sema3b, Gnai2, Mst1r, Inka1, Gm37401, Klhdc8b, Qrich1, Wdr6, Gm49209, Arih2, Gm23034,
ENSMUSG00000025646, Nme6, ENSMUSG00000070282, Cdc25a, Map4, Smarcc1, Ngp, Setd2, Ccdc12, Gm42470, Myl3, Prss42, Lrrc2, Gm10030, Gm43814, Rp31-ps19, Lrrfip2, Trank1, Gm42523, 2900079G21Rik, Gm39436, Pdcd6ip, Clasp2, Gm47950, Fbxl2,
Crtap, Osbpl10, Gm9487, ENSMUSG00000095467, ENSMUSG00000111398, Rbms3, Gm17396, ENSMUSG00000097240, Gm45897, Itga9, Plcd1, Dlec1, Xylb, Slc22a14, Scn5a, Wdr48, Gm2449, Gm49427, Slc25a38, Rpsa, Gm37111, Gm38642, Myrip, Entpd3, ENSMUSG00000111720,
Gm39460, 4930593C16Rik, Ctnnb1, Gm47092, Hhatl, ENSMUSG00000092042, 1700048O20Rik, Gm49343, ENSMUSG00000111785, Mir8106, Gm35454, Mir138-1, Gm47135, Zfp445, ENSMUSG00000097322, Zfp660, Tmem42, Gm9856, Gm49323, Exosc7, Zdhhc3, Tmem158, Limd1, ENSMUSG00000091661, Fyco1,
Ccr1, ENSMUSG00000110834, Shroom4, Dgkk, 2010204K13Rik, Plp2, Hdac6, Ebp, Lancl3, Mid1ip1, Bcor, 1810030O07Rik, Med14, Gm14634, Rpl3-ps1, 2010308F09Rik, Ddx3x, Ndp, Fundc1, Rp2, Cdk16, Mir5617, Syn1, Cfp, Zfp182,
Zfp300, Dock11, Akap17b, Septin6, Upf3b, Btg1b, ENSMUSG00000080942, Tmem255a, Cul4b, C1galt1c1, 6030498E09Rik, Gm16383, ENSMUSG00000082005, Thoc2, Stag2, Gm37564, Ocrl, Sash3, Gm24038, Utp14a, Bcorl1, Gpr119, Rbmx2, Arhgap36, Igsf1,
Stk26, Gpc4, Gpc3, ENSMUSG00000086173, Ccdc160, Phf6, Mir351, Mir503hg, ENSMUSG00000081119, ENSMUSG00000086711, Mmgt1, Fhl1, Map7d3, Cd40lg, Rbmx, F9, Atp11c, Sox3, ENSMUSG00000087565, Slitrk4, Slitrk2, Aff2, Gm14705, ENSMUSG00000085284, Cd99l2,
Fate1, Zfp275, Pnck, Plxnb3, Arhgap4, Hcfc1, Irak1, Mir718, Mir5132, Mecp2, Emd, Fam3a, G6pdx, Dkc1, Gm25421, Gm14742, Tmem47, Pola1, Pdk3, Zfx, Pfn5, Gm9051, Mir223, Stard8, Pja1,
Awat1, Gdpd2, Foxo4, Nono, Taf1, ENSMUSG00000098968, Rtl5, Pin4, Ercc6l, Phka1, Tsix, Ftx, ENSMUSG00000099126, Abcb7, Zdhhc15, Magee1, Tlr13, Fndc3c1, ENSMUSG00000093916, ENSMUSG00000083210, Chm, Dach2, Gm14918, Pabpc5, ENSMUSG00000095563,
Cstf2, Trmt2b, Rpl36a, Armcx1, Armcx3, Mir7093, Bhlhb9, Tceal5, Tceal9, Rab9b, Tmsb15l, Tmsb15b1, Fam199x, ENSMUSG00000081938, Rnf128, ENSMUSG00000084645, Ripply1, ENSMUSG00000086441, Mid2, Psmd10, Atg4a, ENSMUSG00000083710, Col4a6, Gm15294, Gucy2f,
Chrdl1, Capn6, ENSMUSG00000105967, Gm8199, ENSMUSG00000076117, Alg13, Lhfpl1, Amot, Mir764, Lrch2, Apex2, Maged2, Gnl3l, Tsr2, Fam120c, A230072E10Rik, Ribc1, Smc1a, Rragb, Ubqln2, Gm8534, ENSMUSG00000077743, ENSMUSG00000055109, Klhl34, Rps6ka3,
Eif1ax, Phka2, Rai2, Nhs, ENSMUSG00000084598, Txlng, Syap1, ENSMUSG00000089471, Asb11, Rab9, ENSMUSG00000087677, Msl3, Arhgap6, ENSMUSG00000086695, Gm28444, ENSMUSG00000102039
